iModulon: cra iModulon
Species: Salmonella enterica Typhimurium LT2
Database: iModulonDB, dataset core
Regulator: cra
Category: Uncharacterized
Overlap with the known regulon: precision 7%, recall 100%
Method: independent component analysis of an RNA expression compendium
Expression variance explained: 0.22%

Member genes:
- pps (STM1349): phosphoenolpyruvate synthase [Coenzyme transport and metabolism]
- adhE (STM1749): iron-dependent alcohol dehydrogenase of the multifunctional alcohol dehydrogenase AdhE [Energy production and conversion]
- fruA (STM2204): fructose-specific transport protein [Carbohydrate transport and metabolism]
- fruK (STM2205): fructose-1-phosphate kinase [Coenzyme transport and metabolism]
- fruF (STM2206): phosphoenolpyruvate-dependent sugar phosphotransferase system, EIIA 2 [Carbohydrate transport and metabolism]
- epd (STM3070): D-erythrose 4-phosphate dehydrogenase [Coenzyme transport and metabolism]
- nirB (STM3474): nitrite reductase large subunit [Energy production and conversion]
- fbp (STM4415): fructose-bisphosphatase [Carbohydrate transport and metabolism]
